Canonical Inflammasome Complex Assembly (GO:0140632)
Homo sapiens, Enrichr library GO Biological Process 2026

Set type: genes annotated to a Gene Ontology biological process
Resource: http://www.geneontology.org/

Genes (9):
- NLRP3 (NLR family pyrin domain containing 3)
- CARD8 (caspase recruitment domain family member 8)
- NLRP1 (NLR family pyrin domain containing 1)
- IRAK2 (interleukin 1 receptor associated kinase 2)
- MYD88 (MYD88 innate immune signal transduction adaptor)
- NLRP6 (NLR family pyrin domain containing 6)
- PYCARD (PYD and CARD domain containing)
- IRAK1 (interleukin 1 receptor associated kinase 1)
- IRAK4 (interleukin 1 receptor associated kinase 4)
